# heroin abuse

Organism: Homo sapiens
Source: Harmonizome dataset GAD Gene-Disease Associations
Set type: disease
Association: gene-disease associations curated from genetic association studies
Measurement: genetic association by data aggregation from genome-wide association and other genetic association studies

disease cluster belonging to disease group chemdependency (Genetic Association Database)

Genes (7):
SLC6A4 OPRM1 DRD2 DRD4 GABRG2 COMT OPRD1
